Organism: Nakaseomyces glabratus CBS 138
Source: Gene Ontology annotations
Aspect: molecular function
Evidence codes: IEA electronic annotation

Genes annotated directly (1):
- BAT2 (branched-chain-amino-acid transaminase BAT2): enables, IEA

GO term: L-isoleucine:2-oxoglutarate transaminase activity
Catalysis of the reaction: L-isoleucine + 2-oxoglutarate = (S)-3-methyl-2-oxopentanoate + L-glutamate.
Identifier: GO:0052656
Synonyms: L-isoleucine aminotransferase activity; L-isoleucine-2-oxoglutarate transaminase activity
Parent terms: is a branched-chain-amino-acid:2-oxoglutarate transaminase activity
